Organism: Mus musculus
Source: Enrichr library MGI Mammalian Phenotype 2017
Set type: genes associated with a phenotype

Genes (44):
- Acvr1 (activin A receptor, type 1)
- Afdn (afadin, adherens junction formation factor)
- Amn (amnionless)
- Atad3a (ATPase family, AAA domain containing 3A)
- Axin1 (axin 1)
- Bptf (bromodomain PHD finger transcription factor)
- Ctnnb1 (catenin beta 1)
- Cul1 (cullin 1)
- Dact1 (dishevelled-binding antagonist of beta-catenin 1)
- Daxx (Fas death domain-associated protein)
- Dhx9 (DExH-box helicase 9)
- Dsp (desmoplakin)
- Elf5 (E74-like factor 5)
- Epb41l5 (erythrocyte membrane protein band 4.1 like 5)
- Fgf8 (fibroblast growth factor 8)
- Hnf1b (HNF1 homeobox B)
- Hnf4a (hepatic nuclear factor 4, alpha)
- Hnrnpu (heterogeneous nuclear ribonucleoprotein U)
- Htt (huntingtin)
- Lefty2 (left-right determination factor 2)
- Max (Max protein)
- Mesp1 (mesoderm posterior 1)
- Mesp2 (mesoderm posterior 2)
- Nodal (nodal growth differentiation factor)
- Nr5a2 (nuclear receptor subfamily 5, group A, member 2)
- Palb2 (partner and localizer of BRCA2)
- Pofut2 (protein O-fucosyltransferase 2)
- Poglut1 (protein O-glucosyltransferase 1)
- Ppp1r8 (protein phosphatase 1, regulatory subunit 8)
- Ptk2 (PTK2 protein tyrosine kinase 2)
- Serpinb5 (serine (or cysteine) peptidase inhibitor, clade B, member 5)
- Smad4 (SMAD family member 4)
- Sox2 (SRY (sex determining region Y)-box 2)
- Spint2 (serine protease inhibitor, Kunitz type 2)
- Tal1 (T cell acute lymphocytic leukemia 1)
- Tln1 (talin 1)
- Tlx2 (T cell leukemia, homeobox 2)
- TP63
- Ugcg (UDP-glucose ceramide glucosyltransferase)
- Vcl (vinculin)
- Vps26a (VPS26 retromer complex component A)
- Wls (wntless WNT ligand secretion mediator)
- Wnt3 (WNT family member 3)
- Zbtb17 (zinc finger and BTB domain containing 17)

Gene list: MP:0001675 abnormal ectoderm development
